GO term: endoderm development
Species: Caenorhabditis elegans
Database: Gene Ontology annotations
Description: The process whose specific outcome is the progression of the endoderm over time, from its formation to the mature structure. The endoderm is the innermost germ layer that develops into the gastrointestinal tract, the lungs and associated tissues.
Identifier: GO:0007492
Parent terms: is a tissue development; is a animal gross anatomical part developmental process
Child terms with annotated genes: endoderm formation (19); mesendoderm development (6)
Aspect: biological process
Evidence codes: IMP mutant phenotype

Genes annotated directly (5):
- apr-1 (Adenomatous polyposis coli protein;Adenomatous polyposis coli protein-related protein 1): involved in, IMP PMID:9288750
- elt-2 (Transcription factor elt-2): involved in, IMP PMID:14573471; IMP PMID:9659934
- lit-1 (Serine/threonine kinase NLK): involved in, IMP PMID:10380924; IMP PMID:25548171
- mom-4 (Mitogen-activated protein kinase kinase kinase mom-4): involved in, IMP PMID:25548171
- wrm-1 (Armadillo repeat-containing protein wrm-1): involved in, IMP PMID:9288750

Further genes annotated to more specific terms (20):
- end-3 (GATA-type domain-containing protein)
- sinh-1 (Stress-activated map kinase-interacting protein 1 homolog)
- dsh-2 (DiSHevelled related)
- mom-5 (Protein mom-5)
- tap-1 (TGF-beta-activated kinase 1 and MAP3K7-binding protein 1)
- mig-5 (Segment polarity protein dishevelled homolog mig-5)
- med-1 (GATA-type domain-containing protein)
- mlst-8 (Target of rapamycin complex subunit lst8)
- let-363 (Target of rapamycin homolog)
- skn-1 (BZIP domain-containing protein;Protein skinhead-1)
- sys-1 (Beta-catenin homolog sys-1)
- end-1 (GATA-type domain-containing protein)
- elt-7 (Transcription factor elt-7)
- mom-1 (Protein-serine O-palmitoleoyltransferase porcupine)
- src-1 (Tyrosine protein-kinase src-1)
- mom-2 (Protein mom-2)
- sdz-1 (Skn-1 dependent zygotic transcript 1 protein)
- mig-14 (Protein wntless homolog)
- med-2 (GATA-type domain-containing protein)
- sgk-1 (Serine/threonine-protein kinase sgk-1)
